Organism: Macaca mulatta
Source: Gene Ontology annotations
Aspect: biological process
Evidence codes: IEA electronic annotation

Genes annotated directly (1):
- MAMU-F (major histocompatibility complex, class I, F): involved in, IEA

GO term: negative regulation of natural killer cell cytokine production
Any process that stops, prevents, or reduces the frequency, rate, or extent of natural killer cell cytokine production.
Identifier: GO:0002728
Synonyms: down regulation of natural killer cell cytokine production; down-regulation of natural killer cell cytokine production; downregulation of natural killer cell cytokine production; negative regulation of NK cell cytokine production
Parent terms: is a negative regulation of natural killer cell mediated immunity; is a negative regulation of cytokine production involved in immune response; is a regulation of natural killer cell cytokine production
Regulates: negatively regulates natural killer cell cytokine production
